# hemoglobin a, glycosylated

Organism: Homo sapiens
Source: Harmonizome dataset GAD Gene-Disease Associations
Set type: disease
Association: gene-disease associations curated from genetic association studies
Measurement: genetic association by data aggregation from genome-wide association and other genetic association studies

disease cluster belonging to disease group hematological (Genetic Association Database)

Genes (122):
ABCB11, ABCC6, ACSF3, ADGRL2, AFF3, ALAD, ALK, ANK1, ARAP2, ATP10A, ATP11AUN, ATP5PB, BNC2, C1orf162, CCDC7, CD22, CD44, CDH12, CDKAL1, CHL1, COL11A1, COX5A, CPVL, CRMP1, DCP1B,
DPP10, DPP6, DSCAM, DUOX1, EFNA5, ENKUR, ERG, ERI3, ESR2, ETV6, EXOSC2, FGGY, FKBP6, FN3KRP, G6PC2, GABRR3, GALNT17, GAS2, GCK, GRID1, HFE, HK1, HNRNPC, HS3ST2, IQSEC1,
ITGA1, KATNAL1, KCNIP4, KIF1A, LAMC3, LRP1B, LRRC32, LRRC74A, MALRD1, MAP2K4, MGAT5B, MLKL, NLRP13, NPAS3, NRG3, NRXN3, NTSR1, OLFM1, PBX2, PDE4DIP, PIK3C3, PLPP3, PRDM16, PRR16, PSMF1,
QTGAL, RAB22A, RAB31, RASAL1, RCL1, RIBC2, RNF17, RNPS1, RTTN, SALL3, SCRG1, SELL, SEMA5A, SERPINF2, SH3RF2, SHF, SHISA6, SLC23A2, SLC30A8, SLC4A4, SLC6A5, SMC1B, SORCS3, SPATA13, SPG7,
SPTA1, SQSTM1, SSBP1, STAP1, SYNE2, TAS2R38, TCF7L2, TEKT5, TENT2, TMEM161A, TMPRSS6, TRAF5, TRIM16, TSPEAR, USP25, VAT1L, VPS13A, WDR77, WLS, WWOX, ZEB1, ZNF786
